microRNA set: Idiopathic Pulmonary Hypertension
Species: Homo sapiens
Database: miEAA, HMDD precursor

microRNAs (1):
- hsa-mir-23a
